GOBP_CARBOHYDRATE_HOMEOSTASIS
Mus musculus, MSigDB 2026.2.Mm, GO biological process

carbohydrate homeostasis

Exact source: GO:0033500

Members (356):
Sirt1 Adra2a Nmu Foxo3 Inpp5k Endog Adgrf5 Ndufaf2 Hif1a Pik3ca Abca12 Hk1 Trpm4 Piwil4 Ncf1 Cav3 Rbm4 Nadk Hk3 Gck Pck1 Tiam1 Myh9 Cdk16 Arrb1
Tcf7l2 Hcrtr2 Vcam1 Mir532 Hk2 Birc5 Fkbp1b Mbd5 Rph3al Smarcb1 Prkaa1 Mir200a Ppp3cb Osbp Oprk1 Cybrd1 Vgf Smad3 Akt1 Sirt6 Pim3 Sin3a Prkaca Adcy8 Gpi1
Kif5b Pparg Aqp4 Smarca4 Eny2 Dhps Slc16a1 Dbh Cyb5r4 Stx4a Pik3cg Mir192 Slc2a2 Slc25a12 Baiap3 Bglap Obp2a Cyba Raf1 Oxct1 Mtnr1b Gpr68 Alox5 G6pc1 Mustn1
Jagn1 Csrp3 Pdx1 Neurod1 Cry2 Gclm Foxa1 Vsnl1 Tgs1 Ogt Pla2g6 Crtc2 Foxa2 Ptpmt1 Ncor2 Mup2 Ffar1 Ager Usf1 Oas1a Pih1d1 Agt Ptprn2 Rbp4 Aldoa
Ern1 Pfkm Kcnk16 Cry1 Adipor2 Camk2n1 Fbn1 Gpr21 Slc12a7 Ffar3 Gpr39 Cyp7a1 Wfs1 Gckr Rptor Lrrc8d Ccl2 Foxa3 Lrrc8a Mir337 Pdk4 Igf1 Pik3r1 Ero1b Prcp
Pde1c Pax2 Fto Efna5 Ang2 Nr1h4 Ptpn11 Hnf4a Ptch1 Tbc1d1 Selenot Ngfr Enpp1 Mir369 Rab11fip5 Cacna1e Pde4c Nppa Slc37a4 Fshr Dusp29 Epha5 Fshb Fosl2 Prkce
Adcy5 Brsk2 Ins1 Gata4 Gper1 Pygl Hcfc1 Cyb561 Adra1b Ins2 G6pc2 Trem2 Cp Sesn3 Hmgcr Ankrd26 Met Rab11fip2 Camp Star Ppp1r3g Cyb561d2 Ier3ip1 Trpa1 Alms1
Rmi1 Sybu Prkn Tgfb1 Foxk1 Kcnj11 Sstr5 Ffar2 Cnr1 Nucks1 Zbed6 Igf1r Lepr Oas1e Gcg Rab34 Pck2 Gpr27 Slc39a14 Casr Nptx1 Slc8b1 Abcc8 Insr Blvra
Slc29a1 Hectd4 Mup11 Oas1c Gpr142 Fgfr4 Myt1 Fcor Cacna2d1 Hkdc1 Gpld1 Grk2 Unc13b Apoc3 Park7 Tra2b Pde8b Ppard Mir130a Xbp1 Mcu C1qtnf12 Rack1 Rps6 Mir379
Col1a1 Foxo1 Crh Fabp5 Plscr3 Mir27a Mup1 Fbn2 Ptprj Spop Dynll1 Tunar Hmga1 Kcnb1 Gpx1 Slc12a6 Foxk2 Lep Lrp5 Csmd1 Srf Kat5 Lrp1 Irs2 Cga
Nr1d1 Cebpa Stat3 C2cd2l Nmur1 Pax6 Mup4 Gcgr Aspscr1 Cdkn2a Slc9b2 Ghrhr Mir320 Mir410 Becn2 Sgcb Atf2 Mpc2 Or4m1 Ncoa6 Ucp2 Rraga Mlxipl Mup3 Sesn2
Stxbp5l Sri Bhlha15 Bad Ptpn2 Tsc22d4 Pde3b Adipor1 Smad4 Tcam1 Guca2b Bace2 Crhr2 Zbtb20 Rab11b Sh2b2 Usf2 Prkaa2 Gclc Stxbp3 Adipoq Stk11 Mrgpre Sidt2 Pdk2
Atg7 Oas1d Appl2 Rac1 Ncoa5 Ccdc186 Ghrl Bglap2 Mup5 Trpv4 Syt4 C1qtnf3 Igfbp5 Cyb561a3 Cacna1d Ccn4 Gprc6a Ptprn Pik3r2 Oas1h Oas1f Hmgn3 Stxbp4 Sucnr1 Slc2a4
Il6 Klf7 Hnf1a Abcg1 Cmklr2 Aacs Icam1 Rfx6 Map4k4 Lin28a Gnas Dmxl2 Ppp3ca Nrxn1 Tent4b Phkb Cacng4 Cacna1c Cpe Pomc Gas6 Trpm5 Serpinf1 Cartpt Syt13
Cacna1a Gk Sox4 Gprc5b Adissp Klf15
